# pyrimidine-nucleoside phosphorylase activity

Organism: Homo sapiens
Source: Gene Ontology annotations
Aspect: molecular function
Evidence codes: IDA direct assay; IEA electronic annotation

Catalysis of the reaction: pyrimidine nucleoside + phosphate = pyrimidine + alpha-D-ribose 1-phosphate.

Genes annotated directly (2):
- UPP2 (uridine phosphorylase 2): enables, IDA (part of xenobiotic catabolic process; has input 5-fluorouracil) PMID:12849978; IDA (part of xenobiotic catabolic process; has input floxuridine) PMID:12849978
- TYMP (thymidine phosphorylase): enables, IEA

Further genes annotated to more specific terms (1):
UPP1

Identifier: GO:0016154
Parent terms: is a pentosyltransferase activity
Child terms with annotated genes: uridine phosphorylase activity (2); thymidine phosphorylase activity (3); deoxyuridine phosphorylase activity (2)
